Disease: IRIS COLOBOMA
Species: Homo sapiens
Database: Rat Genome Database disease ontology annotations
Description: This is an eye disease characterized by missing pieces of tissue in structures that form the iris.
Identifier: DOID:9001575
Parent terms: is a coloboma
Evidence codes: IAGP association of genotype and phenotype

Genes annotated directly (18):
- ASH1L (ASH1 like histone lysine methyltransferase): IAGP from ClinVar PMID:25741868
- BCOR (BCL6 corepressor): IAGP from ClinVar
- CC2D2A (coiled-coil and C2 domain containing 2A): IAGP from ClinVar PMID:16199547
- CHD7 (chromodomain helicase DNA binding protein 7): IAGP from ClinVar PMID:16169932; IAGP from ClinVar PMID:25741868
- COL3A1 (collagen type III alpha 1 chain): IAGP from ClinVar PMID:25741868
- DYNC1H1 (dynein cytoplasmic 1 heavy chain 1): IAGP from ClinVar
- KMT2D (lysine methyltransferase 2D): IAGP from ClinVar PMID:25741868
- MMACHC (metabolism of cobalamin associated C): IAGP from ClinVar PMID:19370762
- NOTCH2 (notch receptor 2): IAGP from ClinVar PMID:19445024
- PAX6 (paired box 6): IAGP from ClinVar PMID:25741868
- PPP2R5C (protein phosphatase 2 regulatory subunit B'gamma): IAGP from ClinVar PMID:25741868
- PRR12 (proline rich 12): IAGP from ClinVar PMID:25741868
- PUF60 (poly(U) binding splicing factor 60): IAGP from ClinVar; IAGP from ClinVar PMID:25741868
- RBP4 (retinol binding protein 4): IAGP from ClinVar PMID:25910211
- SATB2 (SATB homeobox 2): IAGP from ClinVar PMID:25741868
- STAG2 (STAG2 cohesin complex component): IAGP from ClinVar PMID:25741868
- TFAP2A (transcription factor AP-2 alpha): IAGP from ClinVar PMID:25741868
- TMEM67 (transmembrane protein 67): IAGP from ClinVar PMID:25741868
